# cellular sodium ion homeostasis (GO:0006883)

Organism: Danio rerio
Source: FishEnrichr library GO Biological Process GeneRIF
Set type: genes linked to the term through PubMed papers that mention both

Genes (12):
ap1b1, atp1a1a.1, atp1a1a.2, atp1a1a.5, atp6v1aa, cldnb, edn1, ednraa, gcm2, p2rx4a, pth1a, slc4a4a
